Organism: Homo sapiens
Source: miEAA, miRPathDB GO Cellular component mature

microRNAs (14):
- hsa-let-7e-5p
- hsa-miR-15b-5p
- hsa-miR-193b-3p
- hsa-miR-195-5p
- hsa-miR-3189-5p
- hsa-miR-449b-3p
- hsa-miR-4660
- hsa-miR-4743-5p
- hsa-miR-484
- hsa-miR-541-3p
- hsa-miR-615-3p
- hsa-miR-654-5p
- hsa-miR-92a-1-5p
- hsa-miR-92a-3p

microRNA set: methyltransferase complex
